microRNA set: UUCCGCC
Species: Homo sapiens
Database: miEAA, miRBase Seed family mature

microRNAs (1):
- hsa-miR-718
